# abnormality of bone marrow cell morphology

Organism: Homo sapiens
Source: Harmonizome dataset GWASdb SNP-Phenotype Associations
Set type: phenotype
Association: gene-phenotype associations by manual GWAS curation
Measurement: genetic association by data aggregation from genome-wide association and other genetic association studies

An anomaly of the form or number of cells in the bone marrow. (Human Phenotype Ontology, HP_0005561)

Genes (808):
NPRL3, ACKR1, TMPRSS6, BCL11A, HK1, CCND3, HFE, HBB, GGT1, OR51B5, LUC7L, FAM234A, ITPA, G6PD, SH2B3, ABO, PRKAG2, RCL1, CCDC162P, CARMIL1, SLC22A12, NRXN2, PRKCE, THRB, GCDH,
OR51F1, ATP2B4, CR1, MARCHF8, DMGDH, USP49, FN3KRP, CSMD1, UGT1A10, SPTA1, SLC2A9, FRS3, ARK2N, ITGA4, ABCB11, TFR2, CIMAP1B, MPST, PIEZO1, ANK1, MYB, MED20, NCAPH2, EPO, TFRC,
GCK, SLC17A1, SELENBP1, TTK, SPECC1, SYCE2, TYMP, ERAP1, GMPR, UBQLNL, SLC17A2, TRIM38, CALR, BHMT, PPCDC, HBG1, HBS1L, ATXN2, DENND4A, UBE2L3, PRICKLE4, FARSA, APOBEC3B, WNK1, BCAT2,
ALDH2, IRF8, H4C2, ARHGDIB, OR10Z1, BRAP, OR51B6, RAD23A, ERGIC1, HBBP1, PDCD11, CALHM2, SSR1, TLCD3A, GEMIN4, LIPC, OR51E2, TST, SCGN, PSMD3, SLC17A3, EBI3, TRAF4, CACNA1C, PLXDC2,
DDC, ABCG2, ALDH8A1, ZAN, GIGYF1, LRRC47, WWOX, TMEM50A, ERAL1, FAM222B, CCDC144CP, FBXO7, CEP104, ALPL, MACO1, SCO2, TFEB, SH3GL1, OR6Y1, PTPN11, PRCP, SYCE3, OR52I2, PNPLA3, FNTB,
GP1BA, CIMIP4, CDKAL1, CTNND2, CA1, WNT3, CHAF1A, ZDHHC19, PHF12, CDH13, DPP8, GCKR, SURF4, ALOX5, RBFOX1, UBTF, GPLD1, SLC17A4, NAA25, SLC25A37, RTBDN, TBX10, CAPN15, MAST1, H2BC1,
LMF2, H3C2, ACOXL, RASA2, MCC, THPO, SGCZ, GLIS3, TMEM72-AS1, SLC14A2, MAPT-AS1, BYSL, NRXN3, MARCHF1, CRHR1, NRG4, TNFRSF13B, AKAP10, MPP1, DFFB, PLS1, MPND, G6PC2, TRIM58, TIMM23,
HECTD4, CSNK2A1, BBS7, KANSL1, UBXN6, SMOC1, WWC1, NUTF2, MYO9B, PLXNA4, USH2A, AKIP1, SMIM19, SPPL2C, CPT1B, RYR2, AP3D1, SGCD, DOCK7, SLC20A2, CR1L, RSRP1, P2RY6, PLEKHM1, HBA1,
XRN1, TMEM79, DUS2, DENND2B, TMCC2, SKIC8, SLC4A1, PTPRD, PSMB10, MOG, TSNAXIP1, NFATC3, ATP11AUN, OR51I1, HCG9, TAL1, ITPR2, SYNPO, ACTL6B, PGS1, SAMM50, GPC6, RANBP10, ATR, DNASE2,
SLC12A4, CRIPT, MLEC, SBF2, CABP4, OBP2B, H1-2, CORO1B, MAPT, ACADS, SCAMP2, RRM1, SCAMP5, CABP2, DHRS13, AFF1, ZNF322, RPS6KB2, WDR72, STIM1, MAN2B1, KLHDC7B, SEZ6, CDK6, CHKB,
STX1B, YKT6, EXOSC9, DOT1L, HLA-J, OTUD3, ARHGAP27, KLF1, MOSPD3, INTS14, KCTD17, DHDDS, RPS11, XPO7, TERT, NUP205, PLIN4, EDC4, TSBP1, HLA-A, H4C3, NRIP3, LRP2, TCAP, IKZF1,
SETD1A, FGD5, H2BC5, UBE2E2, CARD9, SLC30A8, NSF, DSTYK, PLA2G15, FBXL19, RHBDF1, PCIF1, TMEM134, ADAMTS13, NAP1L4, UNC119B, NDUFV1, SESN1, ATP6V1E2, UBE2Q2, TCF7L2, MED25, HSD3B7, ZFAND4, H2BC6,
CEP57L1, TRIM10, H2AC1, UGT2A3, SENP1, AK9, TRIM40, ACAD10, ASCL3, OR5V1, TRIM15, CETP, CUX2, FIG4, TMEM9B, CNTN2, TTC28, ZNRF3, RBBP5, RIPOR2, ARMC2, CDH3, PRR3, NCOR2, FBXL20,
CDK12, YDJC, CACFD1, GFOD2, IGDCC4, AIP, BAZ1B, EPHA6, MTARC1, ESR2, HAUS1, RFX3, LOC100130987, DOC2GP, ENKD1, TRIM14, SLC39A11, SMG9, ARHGEF17, HBZ, CCNA2, KCTD13, OR12D3, STKLD1, TAF8,
HMGN4, MMP26, PTGR1, FBXO24, PSORS1C3, CTF1, VPS13B, SLC24A1, ZBTB38, PPP1R1B, TIPARP, ADAMTS19, SLC39A9, SLC22A3, ST3GAL3, SYT9, RPL6, H2AC4, RMND5A, PLA2G4A, ADAM12, KCNH1, BTN3A2, BCL2L1, POMGNT2,
GK5, BBOF1, ZSCAN23, GSTP1, STARD3, SCN2B, NUDT19, GALP, TMEM116, HLA-DQA1, SPIDR, TNFRSF11A, ID1, MIR3193, HLA-C, EPHB4, USP22, ZNF804A, ANK2, SLIT3, CDH9, CMTM8, MMP25, SMAD1, MGAT1,
PAX5, SCAND3, SULT1C5P, PHEX, MREG, HPCAL1, ST6GALNAC3, ALX4, PHACTR1, HYKK, HIGD1C, NTMT1, CDH26, CLEC12B, CBS, CACNA2D2, LDLRAD3, IFTAP, MAEL, UBN1, HK2, LOC643339, ATP6V0A4, PPL, EPAS1,
PSD3, OCA2, LINC02389, ZFAT, PNMA2, CDC42BPA, NR1I2, HGF, PDGFRL, NLGN4X, PLEKHG1, PIGF, SDHAP3, MGAT5, GYPC, MAST2, OLAH, NUDT8, SRGAP1, BMPR1A, MSRB3, MAP2K5, IL17RD, DIS3L2, SEMA5A,
SLC24A3, DDX20, UNC13A, DSCAM, MTHFD1L, EIF3L, CAMKMT, TMEM233, GRXCR1, CNNM1, PRMT8, CAB39L, EYA2, GALNS, CSGALNACT2, PRKN, PLEKHA6, TCF7L1, ARHGEF3, MTAP, ASPDH, CNTN4, SPRED3, FAM53B, NRP1,
CAMK2D, WDR7, SNX29, GRAMD1B, PTGES, NFASC, NUP35, PARVB, PRDM16, DRD2, COL4A3, PLPP3, ASTN2, BABAM2, CEP128, BANK1, ADH4, SYT14, MED27, UNQ6494, ABCA1, INKA2, PAX8, CDHR3, CSF3R,
AFAP1, FSTL4, ARHGAP15, INTS13, USP43, IFNGR1, PALLD, CHADL, PAIP2B, INTS3, CIAPIN1, DTHD1, OTULIN, SLC38A7, NOSTRIN, AGAP1, FER, IL4I1, PAX9, LOC100506944, L3MBTL2, STON2, MAML2, PACRG, RAD51B,
MAN2A1, SVIL, SMOC2, MTUS1, PODXL, PPP2R2C, PPM1H, RASGEF1A, SRPK2, RGS21, NEB, DUSP19, KCNK17, ASB2, DMRT1, MBNL2, SLC24A2, RNF220, PCCA, JAKMIP1, MEIS1, MTMR10, DLG2, MYO3B, GLIPR1,
LOC339529, KLHL33, LEMD3, DNM3, HNMT, PHTF2, CELF4, CD200R1, NUP62, EXT2, APOC1, TFDP1, POLR2C, BMERB1, CLVS1, SEZ6L, ING3, PBX1, GRIK2, PPFIBP2, TSHZ2, STAC, WDPCP, XPO4, TMC1,
MS4A14, UROC1, TRHDE, DRC8, CWC22, OTX2-AS1, DNER, UNC13C, KIN, CRTAC1, MYRIP, NRG3, CSGALNACT1, SMAD7, C14orf132, DAO, HNRNPUL1, KRR1, OSBPL6, MDGA2, C8B, RYR3, ZNF652, MECOM, LOC643542,
SERGEF, GLDC, ATF5, LNPK, SULT1C4, DHRS12, UBASH3B, RETREG1, CASP3, OR13D1, NDST4, NELL1, LINC00578, ACVR1B, OR2L13, LVRN, DGKH, IGF2BP3, TAFA5, DGKB, FXYD1, CHST11, NBEA, LOC440704, GABRG3,
ACAN, ITGB8, CLSTN2, TNIK, APBB1IP, TBCA, OTOG, DCP2, SLC16A9, SCARA5, LRRTM4, COL4A1, NRIP1, DPYSL2, LOC648987, EPHA7, LHPP, PKN2, CFAP251, LOC400682, COL23A1, CPAMD8, ZNF329, SORL1, NPM2,
LOC729950, RBFOX2, KIAA0825, HIVEP3, ARSB, NTM, KCNQ3, ARHGAP8, FAM171A1, CCR3, OPCML, LOC400927, C5orf63, GLYR1, AVL9, LINC01587, CTBP2, EP300, HDAC4, PDZD2, THSD4, PRAMEF12, CADPS, LRP1B, NCOA1,
ITGA9, ATP6V1B2, NEK11, GLT1D1, SYT17, RTF2, DCLK1, ENTPD3, COL19A1, ERBB4, CEP63, ANP32CP, ANO6, FBLN2, TPM4, CXCR6, BMPR2, TMTC1, FRMD4A, LUZP2, DHRS3, LOC100507424, PUM2, NRXN1, SH3BP5,
LOC643770, ZBP1, ATXN8OS, ADH7, ITGA8, TIMP3, DEPTOR, PRICKLE2, LARGE1, PIGB, CCDC138, DUOXA1, EDIL3, CEMIP2, LIMCH1, NAV2, LOC100128714, RFC2, PTPRM, COL26A1, IQSEC3, RNF212, PDE10A, GBE1, TDO2,
FOCAD, HACE1, FXYD3, DSCAML1, ABCB1, MYO19, CTNNA2, TMEM201, RIMS1, IGF1R, TCP11, DUOX2, CAPN2, FSTL5, GSDMC, OSBPL5, LTA, CFAP47, TLL1, MAP7, MCTP2, MAK, KDM4B, STK40, ZNF804B,
DAB1, ABCA13, NT5DC3, AKAP12, GRIA4, GABBR2, TMEM132D, CDCP1, KALRN, MKKS, SMARCA2, PDE4D, UBTD1, DAGLB, CNOT1, ZBTB20, RAB27A, DEPDC1B, KCNH5, SLC45A2, CRPPA, NFATC4, ARL15, SOCS5, MINDY4,
FREM2, RPL34, PDE7B, FAT3, FAM161A, DTX3L, CFH, FGFR2, URB1, C5, SEMA3E, B3GAT2, ADRA1A, SLC4A7, RANGAP1, PHF21B, NUDT3, WHRN, ASRGL1, SORD, CDH22, TRAPPC9, POU2F3, MOV10L1, CCT4,
ALG6, RNF181, MLX, HLTF, SCN7A, PLA2G4C, QSER1, USP53

Link: http://jjwanglab.org/gwasdb/gwasdb2/gwasdb2/go_trait/HP:0005561
